# TP73 (tumor protein p73)

Organism: Homo sapiens
Source: ChEA3 tissue library, retina
Content: genes co-expressed with the factor in samples of this tissue

Co-expressed genes (300):
RP4-597J3.1, RP11-812I20.2, RP11-829H16.5, RBM17P2, RP1-145M24.1, RP11-451F14.1, RP1-261D10.1, B4GALNT3, BLACE, RP11-8L18.3, RP11-665C16.1, MRPS6P2, AC124914.3, RP5-1173P7.1, RPS4XP10, NDUFA8P1, AC003080.4, RP11-164H5.1, RP11-161H23.10, PHB1P19, RP11-479F13.1, RP11-182I10.1, NDUFB10P2, CCNJP2, POLR3DP1,
RP11-201O14.2, RAB5CP1, RPL23AP50, AC012066.1, RP11-24B13.2, CCL20, HNF1B, PDHA1P1, RP11-288K12.1, RP11-391L3.5, SHH, RP1-308E4.1, PDZK1IP1, YRDCP1, ATP6V0E1P1, ME2P1, CXCL1, HOXD10, AKR1B1, RP11-117N2.2, PRF1, KLRC2, NUP155, COXFA4L3, H2AB3,
TNF, RP4-560B9.6, RP11-686G8.1, RP11-709A23.2, RP6-191P20.3, HAVCR1, HTR1DP1, ZNF652P1, RP11-292B8.2, CCDC17, RP11-17G11.1, PARP8, ICAM1, AC013410.1, TINAGL1, AC016549.1, TNFAIP2, RP11-426K3.1, AC007919.19, DRC10, PAX2, RP11-758B24.1, RP11-1029M24.4, HAS3, KLRC4,
LRRN4, RAPGEF3, PLEK2, DUTP2, ARF1P2, TEX13B, SERBP1P4, RP11-129B9.2, HOXD11, RP11-101O6.2, TNFSF18, NFU1P2, TIMD4, MTOR, CD40, HORMAD1, ITGB3, RP11-397P13.6, RP11-275F13.3, MRPL42P6, HMGB2P1, AMZ1, AC018442.1, RP11-182I10.2, RBM17P3,
CXCL2, POM121L7P, RP11-646D13.1, RBM17P1, CLDN1, RP1-168P16.3, RP11-429A20.2, ZNF587P1, SPDYE8, AADACL2, FAM133CP, SERPINA6, RP13-492C18.2, CH507-9B2.1, RP5-1049G16.4, RP11-333E13.2, LAT2, RP11-467P22.5, KLRC3, PHB1P12, EFNA1, TSPAN18, YBX1P8, ANAPC10P1, PLAU,
IL17C, YRDCP2, RP11-55J15.2, SLC48A1, RP11-19J3.5, TCL1B, ABTB2, RP11-423E7.1, STIL, GPR52, NDUFA3P2, RP11-231N9.1, RP11-211A18.2, RP11-211A18.1, RP3-348I23.3, NPM1P50, FGFR4, IRAK2, AC021876.4, FDX1P1, RBM22P3, AC002075.3, ADGRG6, AC013410.2, PGAM1P11,
EIF3FP1, RP11-687F6.4, TGFA, AP000662.9, NDUFA9P1, RP13-1056D16.2, AIMP1P2, RP11-1070A24.1, RBPMSLP, DFFA, HIGD1AP6, RP11-365D23.4, RPS16P5, RP11-420A21.1, CRIP1, CTA-313A17.2, OR2AT2P, KLRC4-KLRK1, RP11-680L20.1, PAX8, UGT2B7, AQP7P1, DOCK4, AL356585.1, AL356585.2,
CARS1P2, NLRP3P1, RP11-312P21.2, RP1-224A6.8, CEP72, ELOBP4, RP11-5P18.1, RP13-644M16.5, ARRB1, RBMS2P1, CYCSP24, H2AZP4, FDPSP3, BAIAP2L1, NOL9, RP5-1174J21.2, SLCO4A1, ESPL1, RP11-356I18.1, E2F2, CTD-2265D6.2, AC013444.1, H2BC6, FGD6, PHKA1P1,
ICOSLG, LL22NC03-88E1.17, GAPDHP39, OR2A7, HNRNPA1P68, OR2AT4, RP11-395P16.1, HELZ2, CARMIL1, USP31, SUCNR1, H2BC14, RP11-384L8.2, RP13-39P12.2, RPS6KA1, OFD1P17, FRMD8, SLC25A6P3, RP13-492C18.1, CHMP4BP1, SFN, RP11-239C9.1, BIRC3, H2AC10P, WDR70,
RNF32, RPS20P15, PPEF2, RP11-109N23.5, ACTL11P, ATP5PDP4, HMSD, RAB3D, DUXAP9, MDN1, GAPDHP49, SPDYE6, RP11-162A12.3, RARRES2P6, ST13P14, COX6B1P3, LAMB3, H1-12P, RAB42, PSMA2P1, BANF1P4, NUP210, ZFP69B, MYEOV, LAP3P1,
MFSD1P1, EREG, MYBL2, RP4-809F4.1, UBR4, CTB-20D2.1, RP11-473O4.1, RP11-274J7.3, RIGI, PM20D1, CDC42P1, CTB-2L9.1, RP11-864N7.2, HSPA8P15, SPDYE17, RP4-687K1.2, AC083855.5, RNF207, ZNF239, POU5F1, HIGD1AP17, NUP188, RP11-5A11.1, NDUFA3P1, MTND1P32,
RBMX2P2, RP4-620E11.4, RELB, CTD-2566J3.2, HOXD9, MMP17, HSPE1P11, CTPS1, RPL31P58, H2AC9P, AK3P5, DNAJB6, ATP8A2P2, TINAG, H2BC10, RP11-346C16.6, NUTM2B, DROSHA, HNRNPMP1, COX6CP1, MRPL35P3, CTD-2331H12.8, RPL23AP70, RPL23AP30, RP11-177N22.2
